flap-structured DNA binding (GO:0070336)
Homo sapiens, miEAA, GO Annotations indirect mature

microRNAs (1):
hsa-miR-940
